vesicle
Homo sapiens, Harmonizome dataset GO Cellular Component Annotations 2025

Any small, fluid-filled, spherical organelle enclosed by membrane or protein. (Gene Ontology, GO_0031982)

Link: http://amigo.geneontology.org/amigo/term/GO:0031982
Set type: cellular component
Association: gene-cellular component associations from curated gene annotations
Measurement: association by literature curation

Genes (231):
GDI2 STX7 NRXN1 SLC30A7 VPS72 DCTN2 RAB11A PRRT2 CRACR2A NHERF1 NOD2 RBP3 SLC34A3 SLC5A5 PICALM PKM FGA SLC12A2 KIF5B TUBA1C ANXA3 CD2AP ARRDC4 HEXD STX8
SLC5A1 VAPA SNAP25 CSH1 ITSN2 GNB1 BASP1 GPRC5C RHOA RAB29 GAK S100A9 GSTP1 CTSF HAS2 PROM1 UBA52 VAMP2 ABO GPRC5A ATP13A2 ALS2 CBR1 SLC28A2 TYRP1
C8B RAB4A SYNJ1 TKT DPP7 SLC39A12 MAN1B1 CST5 SLC4A11 SLC26A6 RAB3A ITSN1 EGFR DNAJC6 RAB34 IFT172 FLOT2 GRIA4 UBC FBLN2 VPS26A ANXA8L1 MVB12B SLC6A14 CLIC1
PLA2G4F GNAI2 PCMT1 DGKQ CLTC VCL CETP PRELP ANXA1 TSPAN4 ANXA11 DYNC1I1 GBGT1 BMP5 APOA4 ANXA6 AP3B2 CYB561D2 PIK3C2A STX12 ANXA13 GBP1 RAB39B STOM MFGE8
WDR54 DYNC1I2 A3GALT2 ATP1A3 AKT1 TFRC PACRG ANXA9 GAPDH CALM1 SLC34A1 MYL6 LFNG GNB2 HSPA1A STX5 LZTS2 LGR6 VAMP8 ANXA10 DNAJC3 CST2 ABCA13 IBSP CLCN3
COL12A1 APOA5 ATP2B3 RIPK2 EZR AHNAK ALDH3B1 CALM3 GPM6A HSPA1B KIF9 CSH2 APPL2 CST1 CD9 SNX1 CLEC16A MVB12A BIN1 ATP1A4 ANXA2 CST3 PPIA CD81 GIGYF2
ASPSCR1 MYO5A EPS8L2 KCNE3 MUC4 RIN3 EPS8 RAB3B EFEMP2 PIKFYVE COL6A3 RIPOR1 TSPAN1 WDFY2 ATP1B1 CADPS RAB21 POTEF PLCG2 TUBB4B MUC1 STK26 CHMP4B CD59 ITGB2
OLFML3 ECE1 ANXA5 CORO1C LAMP3 SLC34A2 APOE BAIAP2L2 VTI1B GIPC1 GAD1 SYT12 TF SLC11A2 CIB1 UBB ANXA4 CALM2 PDCD6IP ARC AQP8 PRKCZ ACP3 ANXA7 ATP1A2
EDIL3 GLT6D1 SLC2A4 SLC24A4 F5 RAB3C SERPINE2 KCNN4 RPS27A SDCBP MSN FGB ARHGEF2 APOA1 MUC16 YWHAZ TUBB2A APPL1 SERPINB3 STX10 OGN COL6A2 PEG10 SPTAN1 MOGAT1
SYBU CST4 ARRDC1 TAGLN2 CEND1 ABCA1
